STAT5B (signal transducer and activator of transcription 5B) (part 2 of 2)
Homo sapiens, UniBind robust binding sites

Method: ChIP-seq peaks with a well-placed motif match, within 1000 bases of a transcription start site; from most of the collection's experiments

Genes with a site, most supported first, continued:
MIR27A, MIR23A, MIR24-2, MISP3, MIR1199, ENSG00000141858, ASF1B, ADGRL1-AS1, ADGRE5, GIPC1, DNAJB1, NDUFB7, TPM4, ENSG00000269243, FAM32A, CHERP, AC008764.6, MYO9B, HAUS8, NR2F6, DDA1, GTPBP3, BST2, BISPR, MVB12A,
AC010319.3, RPL18A, SLC5A5, ENSG00000273654, PIK3R2, ENSG00000268173, ENSG00000269145, IFI30, RAB3A, AC005759.1, GDF15, SSBP4, REX1BD, CRTC1, COPE, DDX49, SLC25A42, SUGP1, MAU2, GATAD2A, PBX4, ENSG00000266904, ZNF56P, BNIP3P26, POP4,
C19orf12, ENSG00000289030, ZNF507, CEP89, FAAP24, CEBPG, ZNF302, SCGB2B2, ENSG00000279329, ZNF181, AC020910.5, ZNF599, ZNF792, LSR, FFAR1, DMKN, RBM42, ZBTB32, IGFLR1, U2AF1L4, ENSG00000188223, PSENEN, ENSG00000267120, ZNF566, ZNF566-AS1,
AC092295.1, ZNF260, ZNF382, ZNF850, ZNF850-DT, ZNF790-AS1, ZNF790, ZNF345, ENSG00000291239, ZNF829, ZNF568, ZNF420, AC010632.1, ZNF585A, ZNF383, ZNF570, ZNF569, ZNF793, ZNF793-AS1, ZNF540, ZNF571, ZFP30, ZNF781, SIPA1L3, WDR87,
SPINT2, KCNK6, CATSPERG, AC005625.1, RINL, SARS2, MRPS12, AC010605.1, FBXO27, PAF1, MED29, ENSG00000288919, TIMM50, LGALS17A, RPS29P27, LEUTX, DYRK1B, PSMC4, ZNF546, SERTAD1, AC010271.2, SERTAD3, SERTAD3-AS1, CCDC97, LOC105372401,
B9D2, TMEM91, GSK3A, ENSG00000279539, MEGF8, ENSG00000213904, ZNF428, PLAUR, SMG9, ZNF45, ZNF221, ZNF155, ZNF230, ZNF230-DT, ZNF222, ENSG00000267022, ENSG00000267144, ZNF223, ZNF284, ZNF224, ZNF225-AS1, ZNF225, ZNF234, ENSG00000289428, ZNF226,
AC138470.2, ZNF227, ZNF235, ZNF180, ENSG00000288773, BCL3, TOMM40, ENSG00000267282, CLPTM1, AC011481.1, NKPD1, PPP1R13L, POLR1G, FOSB, ERCC1, EML2-AS1, GIPR, SYMPK, IRF2BP1, CALM3, PRKD2, SLC1A5, MIR3191, CCDC9, AC008532.1,
ZNF541, BICRA, AC010519.1, BICRA-AS2, NOP53, CARD8, CARD8-AS1, SYNGR4, TMEM143, GRWD1, SPHK2, RPL18, DBP, SEC1P, MAMSTR, IZUMO1, BCAT2, NUCB1, LHB, PIH1D1, ALDH16A1, FLT3LG, ENSG00000273189, SNORD33, SNORD35A,
SNORD32A, SNORD34, SCAF1, BCL2L12, IRF3, ADM5, AP2A1, FUZ, IL4I1, VRK3, ZNF473, NR1H2, JOSD2, CTU1, SIGLEC17P, NKG7, ENSG00000269388, LINC01530, ZNF649, ZNF613, ZNF615, ZNF614, ZNF880, ZNF528, ZNF528-AS1,
ZNF578, AC010332.3, ZNF331, PPP1R12C, AC010327.8, KMT5C, AC020922.4, RPL28, ISOC2, CCDC106, U2AF2, ZNF444, ZSCAN5A, ZSCAN5A-AS1, ZNF71, ZIM2-AS1, ZNF264, ZNF460, ZNF460-AS1, ZNF543, ZNF304, AC005261.2, ZNF211, ZNF776, ZNF586,
ENSG00000268750, ZNF587B, ZNF256, LOC124904784, ZNF274, ERVK3-1, ZSCAN22, LOC105372480, ENSG00000268230, ZNF584, ENSG00000232098, ENSG00000290112, ADI1, LOC124907725, RPS7, LOC124907726, RSAD2, CMPK2, AC017076.1, ENSG00000230515, AC007463.1, ENSG00000236008, KIDINS220, IAH1, ADAM17,
ENSG00000271855, YWHAQ, TAF1B, KLF11, HPCAL1, NOL10, RN7SL832P, SMC6, GEN1, LINC01376, MIR4757, TTC32, ENSG00000271991, SDC1, SF3B6, FAM228B, ITSN2, NCOA1, DNMT3A, ENSG00000289567, ADGRF3, CENPA, TMEM214, AGBL5, SLC5A6,
ATRAID, CAD, NRBP1, BABAM2, RBKS, ENSG00000227938, LCLAT1, SLC30A6, SLC30A6-DT, YIPF4, BIRC6, TTC27, STRN, SULT6B1, CEBPZOS, SRSF7, GEMIN6, SOS1, ENSG00000227028, LRPPRC, ENSG00000288707, SRBD1, PRKCE, EPAS1, TTC7A,
MCFD2, AC093732.1, STPG4, CALM2, ENSG00000273269, FBXO11, FOXN2, STON1-GTF2A1L, PSME4, ACYP2, AC008280.3, CIMIP6, SPTBN1, RTN4, RPS27A, CLHC1, CFAP36, PAPOLG, XPO1, EHBP1, MDH1, WDPCP, UGP2, VPS54, ENSG00000288986,
LINC01800, LOC105369167, LINC01812, C1D, ARHGAP25, GFPT1, SNRNP27, LINC01816, C2orf42, TIA1, NAGK, AC007881.3, ZNF638, SMYD5, CCT7, FBXO41, TET3, AC073046.1, MTHFD2, SLC4A5, TTC31, CCDC142, AUP1, HTRA2, POLE4,
SUCLG1, ENSG00000289076, DNAH6, TMSB10, TGOLN2, ENSG00000290110, SH2D6, AC062037.3, MAT2A, PARTICL, TMEM150A, ST3GAL5, ENSG00000232504, POLR1A, PTCD3, CHMP3, ENSG00000288960, ENSG00000204685, ITPRIPL1, NCAPH, LOC105373496, KANSL3, CNNM3, ENSG00000289135, ANKRD39,
COX5B, VWA3B, INPP4A, MGAT4A, LINC02611, MITD1, MRPL30, RPL31, AC016738.1, CNOT11, IL18RAP, TGFBRAP1, ECRG4, UXS1, RANBP2, SH3RF3, ENSG00000259863, RN7SL297P, TMEM87B, AC093675.1, ZC3H8, IL1RN, DBI, C2orf76, TMEM185B,
RALB, RNU4ATAC, ENSG00000265451, CLASP1, NIFK-AS1, NIFK, IWS1, PTPN18, PLEKHB2, LCT-AS1, DARS1, DARS1-AS1, CXCR4, ARHGAP15, ZEB2, ORC4, MBD5, RBM43, NMI, STAM2, AC079790.2, NR4A2, ACVR1, BAZ2B, BAZ2B-AS1,
RBMS1, MIR4785, MTNAP1P1, DPP4, ENSG00000230918, GCA, GALNT3, AC009495.3, SCN9A, NOSTRIN, BBS5, ENSG00000251569, ENSG00000213160, ENSG00000231550, SSB, ERICH2, ENSG00000234350, DCAF17, METTL8, DYNC1I2, HAT1, DLX2, DLX2-DT, PDK1, ENSG00000225205,
MAP3K20, WIPF1, NFE2L2, AC079305.1, RBM45, PRKRA, PJVK, ENSG00000234663, ITGAV, PMS1, ORMDL1, HIBCH, RN7SKP179, NAB1, AC005540.1, STAT4, AC104823.1, LINC01825, SLC39A10, DNAH7, STK17B, HECW2-AS1, CCDC150, ENSG00000282836, GTF3C3,
PGAP1, ANKRD44, SF3B1, COQ10B, HSPE1, HSPD1, HSPE1-MOB4, PLCL1, SGO2, NIF3L1, PPIL3, ORC2, ENSG00000183308, CFLAR, CASP10, CASP8, SCYL2P1, ALS2, BMPR2, AC064836.3, NBEAL1, ENSG00000289294, CD28, RNU6-474P, CTLA4,
ICOS, FASTKD2, MDH1B, PIKFYVE, IKZF2, SPAG16, ENSG00000196096, MARCHF4, SMARCAL1, ENSG00000235042, ENSG00000233143, DIRC3, AAMP, PNKD, LOC124906119, CNPPD1, RETREG2, ENSG00000290093, ANKZF1, ATG9A, TUBA4A, TUBA4B, DOCK10, RHBDD1, ENSG00000290086,
TRIP12, FBXO36, SP110, ENSG00000289157, CAB39, GPR55, AC012507.3, HTR2B, NUCLEOLIN, LINC00471, EIF4E2, TIGD1, MIR5001, EFHD1, INPP5D, USP40, ENSG00000237784, ARL4C, AC112721.2, AC012076.1, SCLY, HDAC4, HDAC4-AS1, NDUFA10, CAPN10,
CAPN10-DT, KIF1A, HDLBP, SEPTIN2, TBC1D20, CSNK2A1, IDH3B, ENSG00000228293, DDRGK1, ENSG00000274949, PANK2, ENSG00000229539, RASSF2, GPCPD1, SHLD1, TMX4, ENSG00000229766, ANKEF1, MKKS, JAG1, SNORD17, ZNF133, RBBP9, SEC23B, XRN2,
AL117332.1, NXT1, ENSG00000234832, LINC01431, CST7, ENTPD6, PYGB, ZNF337, ENSG00000226465, ENSG00000227195, MIR663A, HM13-AS1, BCL2L1, HCK, TM9SF4, ASXL1, NOL4L, CHMP4B, ZNF341-AS1, ASIP, PIGU, ACSS2, RNU6-407P, TRPC4AP, EDEM2,
MMP24OS, CPNE1, RBM12, ROMO1, NFS1, RBM39, ENSG00000289872, EPB41L1, RBL1, AL136172.1, MROH8, RPN2, MANBAL, SNHG17, SNORA71D, RPS3P2, RN7SL116P, TOP1, SRSF6, ENSG00000288000, SERINC3, ADA, STK4, SYS1, SYS1-DBNDD2,
PIGT, WFDC2, ACOT8, ZSWIM3, PCIF1, AL162458.1, NCOA5, ZNF334, EYA2, LOC100131496, DDX27, SPATA2, LINC01270, AURKA, CSTF1, CASS4, RAE1, ATP5F1E, ENSG00000289837, ZNF831, PPP1R3D, FAM217B, RPS21, RPS21-DT, CABLES2,
DIDO1, PTK6, MIR6813, HSPA13, SAMSN1-AS1, C21orf91, MIR155HG, CCT8, SOD1, ENSG00000234509, EVA1C, CFAP298, CFAP298-TCP10L, IFNAR2, IFNAR2-IL10RB, ENSG00000223799, IL10RB, IFNAR1, ENSG00000289238, IFNGR2, GART, SON, ENSG00000237945, ATP5PO, RCAN1,
ENSG00000288711, ENSG00000159216, SETD4, MORC3, AP000692.2, CLDN14-AS1, ENSG00000289221, AP000697.1, AP001432.1, DYRK1A, AP001437.1, AP001437.2, BRWD1, ENSG00000255568, GET1, BACE2, MIR3197, MX2, MX1, SLC37A1, WDR4, AP001046.1, LINC01679, PDXK, TRAPPC10,
PFKL, CFAP410, AP001062.2, TRPM2, SLX9, LINC01547, LOC101928796, COL6A1, MCM3AP, YBEY, PRMT2, ADA2, BCL2L13, BID, USP18, ESS2, GSC2, HIRA, MRPL40, UFD1, CDC45, TRMT2A, RANBP1, PRODHLP, ZNF74,
RNY1P9, MED15, LZTR1, AC002470.1, YDJC, IGLV1-47, ENSG00000275772, ENSG00000275609, ZNF70, HPS4, SRRD, Z99774.1, MIATNB, ENSG00000275942, ENSG00000276991, PITPNB, TTC28-AS1, ENSG00000277460, HSCB, CHEK2, XBP1, RHBDD3, EWSR1, THOC5, ZMAT5,
UQCR10, LIF, LIF-AS2, SF3A1, CCDC157, PES1, DUSP18, MORC2-AS1, SMTN, DRG1, RTCB, APOL6, Z95114.4, APOL4, MYH9, AL022313.2, EIF3D, ENSG00000231467, RAC2, LGALS1, MAFF, KDELR3, DDX17, CBY1, FAM227A,
TOMM22, ENSG00000228274, ENSG00000225720, LOC101927202, PDGFB, RPL3, SNORD43, TNRC6B, ENSG00000261202, RPL7P52, RBX1, ENSG00000235513, RANGAP1, ZC3H7B, ACO2, CCDC134, TCF20, ENSG00000182057, EFCAB6, EFCAB6-DT, PHF21B, KIAA0930, ENSG00000231711, PPARA, CDPF1,
ENSG00000289858, TTC38, TBC1D22A, TRCR1, BRD1, LOC105377205, BX539320.1, MLC1, TRABD, AL022328.3, MAPK11, DENND6B, CIMAP1B, IL5RA, TRNT1, SETMAR, EGOT, LOC124906209, BHLHE40, EDEM1, AC026202.3, LINC00852, GHRLOS, RPL32, CHCHD4,
TMEM43, SH3BP5-AS1, RNU6-454P, EAF1, METTL6, HACL1, BTD, ANKRD28, RFTN1, PLCL2, TBC1D5, SGO1, ENSG00000231304, NKIRAS1, CMC1, LINC01985, TGFBR2, GPD1L, CMTM7, CNOT10, GLB1, TMPPE, PDCD6IP, PDCD6IP-DT, TRANK1,
VILL, DLEC1, ACAA1, MYD88, OXSR1, XYLB, WDR48, SCN11A, LOC105377035, ENTPD3, AC099541.1, ANO10, C3orf86P, ZNF445, ENSG00000186448, ENSG00000233509, ZNF501, LZTFL1, CXCR6, ENSG00000288703, CCR1, CCR2, CCR5, NBEAL2, SETD2,
KIF9, KLHL18, ELP6, CDC25A, SHISA5, P4HTM, LOC124909376, IMPDH2, AC137630.3, QRICH1, ENSG00000290315, USP19, C3orf62, USP4, NICN1, ENSG00000283189, DAG1, GMPPB, MON1A, RBM5, GNAI2, LINC03143, NPRL2, CYB561D2, ENSG00000272104,
AC096920.1, CISH, MAPKAPK3, RPL29, POC1A, ENSG00000173366, MIRLET7G, GLYCTK, GNL3, PBRM1, GLT8D1, SPCS1, PRKCD, CCDC66, ARHGEF3, AC097358.2, ENSG00000174840, AC092418.2, ARF4, ENSG00000272146, FHIT, C3orf49, THOC7, ATXN7, PSMD6,
SLC25A26, TMF1, FRMD4B, FOXP1, ENSG00000270562, PROS1, ARL6, ENSG00000250562, CPOX, DCBLD2, AC091212.1, ENSG00000243495, TFG, SENP7, PCNP, NFKBIZ, RDUR, LINC01215, IFT57, HHLA2, CIP2A, DZIP3, TRAT1, DIMT1P1, CD96,
PLCXD2, GCSAM, TBILA, BTLA, ENSG00000242770, GTPBP8, AC074044.1, SIDT1, USF3, TIGIT, ZBTB20, AC026341.1, B4GALT4, ARHGAP31-AS1, TMEM39A, POGLUT1, TIMMDC1, ENSG00000272662, CD80, ADPRH, ENSG00000272967, CFAP91, ENSG00000285585, GSK3B-DT, LRRC58,
BTNL12P, GOLGB1, ENSG00000288868, EAF2, IQCB1, CD86, PARP9, DTX3L, PARP15, PARP14, KALRN, ENSG00000229048, PLXNA1, TPRA1, RPN1, RAB7A, ACAD9, ACAD9-DT, ISY1, ISY1-RAB43, ENSG00000288996, ATP2C1, ASTE1, NEK11, MRPL3,
LOC105374114, ENSG00000214301, TOPBP1, ENSG00000291042, SRPRB, AC080128.2, MSL2, AC096992.2, ENSG00000214283, ARMC8, NME9, CEP70, COPB2, COPB2-DT, RNF7, ENSG00000285558, ATR, U2SURP, U2SURP-AS1, AC018450.1, PLSCR1, GYG1, RNF13, SERP1, EIF2A,
SELENOT, LOC101928105, GPR171, MBNL1, DHX36, TIPARP, LINC00886, LINC02029, RNA5SP146, AC092944.1, GFM1, IFT80, SMC4, TRIM59, TRIM59-IFT80, KPNA4, KRT8P12, PPM1L, ENSG00000260572, B3GALNT1, PDCD10, AC078795.1, RNU4-38P, PHC3, RPL22L1,
EIF5A2, AC061708.1, LOC102724479, LINC02068, NCEH1, AC108667.2, TBL1XR1, ZMAT3, GNB4, ACTL6A, TTC14, TTC14-DT, DNAJC19, SOX2-OT, AC125613.1, B3GNT5, MCF2L2, KLHL6, ABCC5, EIF2B5, ENSG00000272721, ABCF3, ALG3, EEF1AKMT4, EEF1AKMT4-ECE2,
PSMD2, POLR2H, TRA2B, DNAJB11, TBCCD1, MCF2L2P1, ENSG00000289971, RTP4, BCL6, ENSG00000289331, ENSG00000290021, LPP, LPP-AS2, ENSG00000288794, IL1RAP, ENSG00000231770, LSG1, FAM43A, UBXN7, UBXN7-AS1, RNF168, NAA50P2, PIGX, CEP19, SENP5,
ENSG00000289446, PIGZ, FGFRL1, NICOL1, RNF4, SH3BP2, MRFAP1, BLOC1S4, TBC1D14, AC097382.3, CPEB2, CPEB2-DT, PI4K2B, SEPSECS, ENSG00000281501, ZCCHC4, ANAPC4, SEL1L3, SMIM20, ENSG00000248340, TBC1D1, AC021860.1, TLR1, TLR6, LIAS,
RPL9, AC021148.2, PDS5A, RHOH, LINC02265, TMEM33, ENSG00000249771, ATP8A1, ENSG00000260519, GUF1, CORIN-AS1, NIPAL1, CNGA1, AC104066.4, CEP135, EXOC1-AS1, ARL9, HOPX, CENPC, STAP1, SULT1B1, ODAPH, SDAD1, STBD1, ENSG00000289515,
SEPTIN11, ENSG00000289586, ENSG00000234036, ENSG00000239793, PRKG2, HNRNPD, ENSG00000272677, LIN54, PLAC8, ABRAXAS1, AFF1, ENSG00000284968, C4orf36, PPM1K, PPM1K-DT, PYURF, PIGY, PIGY-DT, HERC3, STPG2, EIF4E, AC019131.1, BANK1, SLC39A8, ENSG00000248161,
SLC9B2, CENPE, AC004053.1, TBCK, AIMP1, HADH, CYP2U1-AS1, LEF1, LEF1-AS1, RPL34, RPL34-DT, CASP6, AP1AR, ENSG00000260526, ALPK1, ZGRF1, LARP7, CAMK2D, ARLN, ENSG00000271302, TNIP3, BBS7, BBS7-DT, TRPC3-AS1, IL21-AS1,
AC053545.1, AFG2A, NUDT6, SPRY1, AC093821.1, MFSD8, ABHD18, PGRMC2, C4orf33, NOCT, ELF2, ENSG00000288785, RAB33B, RAB33B-AS1, MGST2, IL15, ANAPC10, ABCE1, ENSG00000285713, ENSG00000151611, SLC10A7, ENSG00000288998, TMEM184C, ENSG00000251298, PRMT9,
NR3C2, RNA5SP168, LINC02273, MND1, ETFDH, C4orf46, PPID, LOC391713, KLHL2, TMEM192, DDX60, SAP30, SAP30-DT, FBXO8, CEP44, WDR17, SPCS3, SPCS3-AS1, ENSG00000289149, CDKN2AIP, IRF2, IRF2-DT, AC099343.4, ENSG00000254233, CASP3,
ACSL1, ENSG00000286256, LRP2BP, AHRR, AC122719.2, AC025187.1, NSUN2, SRD5A1, TENT4A, MTRR, FASTKD3, LINC02226, MIR4458HG, AC091965.1, LOC100419318, ENSG00000250106, OTULINL, ANKH, ENSG00000272057, RETREG1, AC022113.1, ENSG00000248693, PDZD2, ZFR, SUB1,
TARS1, ENSG00000249572, SPEF2, IL7R, RICTOR, ENSG00000289196, LINC00604, AC114977.2, LOC124900196, PTGER4, ENSG00000289540, TTC33, RIMOC1, AC008875.3, ENSG00000177738, ENSG00000251131, ANXA2R, ANXA2R-AS1, TMEM267, AC114956.3, C5orf34, AC114956.1, PAIP1, MRPS30, MRPS30-DT,
EMB, PELO-AS1, NDUFS4, GZMOP, MCIDAS, SLC38A9, IL6ST, IL6ST-DT, ANKRD55-AS1, RNU6-299P, ENSG00000248727, SETD9, AC008937.1, MIER3, GPBP1, PDE4D, PDE4D-AS1, KIF2A, ENSG00000288643, IPO11, ADAMTS6, MAST4, PIK3R1, ENSG00000248884, SLC30A5,
CCNB1, AC010273.2, FCHO2, ENSG00000272081, BTF3, ENSG00000272525, AC116337.3, GCNT4, ANKRD31, CERT1, POLK, ENSG00000277188, F2RL1, ENSG00000289924, TBCA, ARSB, JMY, MTX3, COX7C, RASA1, CETN3, CETN3-AS1, AC123595.1, AC123595.2, LUCAT1,
GLRX, GGCTP1, FABP5P5, LNPEP, AC009126.1, FAM174A, FAM174A-DT, NUDT12, STARD4-AS1, DCP2, YTHDC2, AK3P4, FEM1C, TMED7, TMED7-TICAM2, COMMD10, ENSG00000271918, TNFAIP8, SRFBP1, LMNB1, LMNB1-DT, SLC12A2, SLC12A2-DT, ISOC1, MEIKIN,
ENSG00000197536, ENSG00000283782, IRF1, IL5, TH2LCRR, CCNI2, SEPTIN8, ZCCHC10, ENSG00000287054, PPP2CA, MIR3661, ENSG00000270177, ENSG00000272772, JADE2, IL9, PKD2L2, ENSG00000250159, BRD8, KIF20A, CDC23, GFRA3, SIL1, MATR3, MZB1, SPATA24,
SMIM33, STING1, CYSTM1, ANKHD1-DT, EIF4EBP3, TMCO6, SPRY4, LINC01844, NR3C1, ENSG00000249881, RBM27, RBM27-POU4F3, TCERG1, FBXO38, ENSG00000247199, PCYOX1L, ENSG00000253618, MIR378A, HMGXB3, TIGD6, ANXA6, AC008641.1, G3BP1, LOC100652758, MFAP3,
FAM114A2, LARP1, HAVCR2, MED7, ENSG00000253630, CLINT1, RNF145, PTTG1, ENSG00000253978, RARS1, PANK3, LCP2, LOC100128059, NPM1, MIR3912, DUSP1, ERGIC1, ATP6V0E1, CREBRF, CPEB4, ENSG00000270839, NOP16, HIGD2A, TSPAN17, ZNF346,
HNRNPAB, PHYKPL, CLK4, ZNF354A, ZNF354B, CANX, MAML1, MAPK9, MAPK9-DT, GFPT2, MGAT1, ENSG00000280161, ZFP62, BTNL8, LINC01962, ENSG00000250222, TRIM7, RACK1, SNORD95, DUSP22, ENSG00000287265, ENSG00000230433, AL357054.4, ENSG00000261730, GMDS,
GMDS-DT, LINC01600, LINC02521, SERPINB1, MIR4645, ENSG00000230438, NQO2, NQO2-AS1, RIPK1, ENSG00000272277, BPHL, AL138831.2, ENSG00000288904, RPP40, LYRM4-AS1, RIOK1, CAGE1, DSP, DSP-AS1, SNRNP48, SLC35B3, ENSG00000285219, GCNT2, MAK, NEDD9,
AL022098.1, AL445430.2, ENSG00000145979, ENSG00000289257, CD83, NUP153, ENSG00000272269, DEK, RNF144B, MBOAT1, E2F3, CDKAL1, TDP2, ACOT13, AL133268.2, CMAHP, SLC17A1, SLC17A3, TRIM38, H4C2, HFE, H2AC6, H2BC4, ENSG00000291336, H1-4,
ENSG00000291338, H4C4, H4C5, H2BC8, H2AC8, H3C6, H2AC9P, H4C6, HMGN4, LOC105374988, ZNF184, AL021918.5, LINC01012, LOC100131289, H3C10, ZNF165, AL121944.1, ZSCAN31, ENSG00000289467, ENSG00000290051, ZSCAN23, ITPR3, LEMD2, NUDT3, ENSG00000220643,
ANKS1A, TCP11, DEF6, FKBP5, MAPK13, ETV7, ENSG00000224666, STK38, CDKN1A, PPIL1, ZFAND3, ZFAND3-DT, SAYSD1, TREML2, FOXP4-AS1, TOMM6, BYSL, MED20, ENSG00000288721, CCND3, UBR2, RPL7L1, PEX6, CUL7, YIPF3,
POLR1C, MAD2L1BP, GTPBP2, SUPT3H, TNFRSF21, MCM3, EFHC1, PAQR8, ENSG00000219163, GCLC, DST, ZNF451, ENSG00000226803, RAB23, OGFRL1, KHDC1, CGAS, CD109, CD109-AS1, SENP6, MYO6, IRAK1BP1, RPL35AP18, TENT5A, PGM3,
RWDD2A, CYB5R4, CEP162, SNX14, SYNCRIP, SNHG5, PNRC1, PNRC1-DT, ANKRD6, LYRM2, RN7SKP110, MANEA, MANEA-DT, GPR63, MMS22L, MIR2113HG, FBXL4, HACE1, ENSG00000271099, PREP, ENSG00000286084, PRDM1, ATG5, PDSS2, SCML4,
AFG1L, ENSG00000228976, MICAL1, FIG4, AK9, AMD1, GTF3C6, RPF2, SLC60A2, SLC60A2-DT, DSE, TSPYL1, GOPC, NUS1, ENSG00000289372, CEP85L, NCOA7, MTCL3, ENSG00000255330, LAMA2, TMEM244, AL355581.1, SAMD3, TMEM200A, AL583803.1,
AKAP7, HLFP1, VNN3P, SLC18B1, ENSG00000290029, MIR3662, AHI1, AHI1-DT, BCLAF1, LOC124901408, ENSG00000230533, ENSG00000220412, TNFAIP3, REPS1, LOC102723690, VTA1, NMBR, HIVEP2, AIG1, ENSG00000217495, ENSG00000257065, STX11, UTRN, LOC124901426, ZC3H12D,
PPIL4, LRP11, RAET1E-AS1, ENSG00000216621, MTHFD1L, ZBTB2, DCPH1, RMND1, SYNE1, FBXO5, AL080276.2, MTRF1L, IPCEF1, TIAM2, AL355297.2, ARID1B, SNX9-AS1, SYTL3, LINC02901, LOC124901449, ACAT2, SOD2-OT1, SOD2, MAP3K4-AS1, SFT2D1,
LOC100289495, MPC1, ENSG00000261420, RPS6KA2, CCR6, PHF10, LOC101929614, PDCD2, PRKAR1B-AS1, SUN1, GPR146, AC073957.2, GPER1, PSMG3, PSMG3-AS1, IQCE, AC092428.1, AP5Z1, ACTB, AC006483.2, RNF216, USP42, FAM220A, SMIM10L3, RAC1,
ZNF316, RPA3, UMAD1, ENSG00000283549, TSPAN13, AHR, LOC101927609, ENSG00000283321, ENSG00000236318, LINC02889, SNX13, ENSG00000279048, HDAC9, SP4, ENSG00000290069, CDCA7L, HYCC1, TRA2A, FAM221A, AC006026.3, OSBPL3, CYCS, SNX10-AS1, LINC02981, SKAP2,
HOXA1, HOTAIRM1, ENSG00000276528, HOXA13, ENSG00000243766, ENSG00000276609, HIBADH, TAX1BP1, TAX1BP1-AS1, PLEKHA8, MTURN, LOC105375216, AC018648.1, KBTBD2, RP9P, SEPTIN7, SEPTIN7-DT, AC007349.4, ENSG00000290087, ELMO1, MPLKIP, SUGCT, C7orf25, PSMA2, MRPL32,
ENSG00000256646, COA1, DBNL, ENSG00000288746, DDX56, H2AZ2, PURB, AC004854.2, ENSG00000230160, CCM2, FASTKD4, IKZF1, DDC-AS1, SEC61G, SEC61G-DT, CHCHD2, BNIP3P11, CCT6P1, LINC03006, CCT6A2P, LINC00174, LINC03011, AUTS2, BUD23, DNAJC30,
RFC2, STYXL1, MDH2, HSPB1, ENSG00000289059, YWHAG, GNAI1, TMEM243, ADAM22, AC003991.1, AC000065.2, CDK6, CDK6-AS1, SAMD9L, VPS50, BET1, COL1A2-AS1, CASD1, SDHAF3, ARPC1B, ZNF394, ZKSCAN5, ZNF655, ENSG00000272647, TRIM4,
ZNF3, TRAPPC14, AGFG2, GNB2, TRIM56, PLOD3, ZNHIT1, FBXL13, ARMC10, PMPCB, ORC5, ENSG00000228393, AC005070.3, SRPK2, NAMPT, NAMPT-AS1, AC005050.3, CCDC71L, LINC02577, RNA5SP236, PIK3CG, HBP1, DUS4L, COG5, DUS4L-BCAP29,
SLC26A4, NRCAM, PNPLA8, DNAJB9, THAP5, IFRD1, LOC128031837, ENSG00000288640, LINC01392, LSM8, AASS, ENSG00000234418, SND1, ENSG00000240790, IMPDH1, CALU, ATP6V1F, FLNC-AS1, TNPO3, TPI1P2, ZC3HC1, TMEM209, LINC-PINT, CHCHD3, RNU6-92P,
SLC35B4, BPGM, CNOT4, CREB3L2, LOC124900246, RNU6-1272P, ZC3HAV1, IFT56, LUC7L2, AC083880.1, TBXAS1, RNU6-797P, GSTK1, ZYX, FAM131B-AS2, TCAF1, TPK1, EZH2, ZNF777, ZNF746, ZNF767P, ZNF862, ACTR3C, LRRC61, ENSG00000188707,
REPIN1, GIMAP6, GIMAP2, GIMAP1, GIMAP1-GIMAP5, GIMAP5, SLC4A2, ABCF2, ABCF2-H2BK1, PRKAG2, ENSG00000239911, ENSG00000214106, INSIG1, INSIG1-DT, RNF32, RNF32-DT, NOM1, DNAJB6, NCAPG2, DYNC2I1, CLDN23, MFHAS1, PPP1R3B, ENSG00000253695, PINX1,
FAM167A, NEIL2, CTSB, LONRF1, AC011586.1, ASAH1, ENSG00000245281, INTS10, DOK2, PEBP4-AS1, TNFRSF10A, TNFRSF10A-DT, ENTPD4, ENSG00000253390, SLC25A37, ENSG00000254002, MIR6876, PPP2R2A, TRIM35, PTK2B, ZNF395, LOC107986935, RBPMS, RBPMS-AS1, UBXN8,
POFUT3, MAK16, ERLIN2, LOC102723701, BRF2, BAG4, LSM1, ADAM9, TM2D2, ENSG00000253396, AP3M2, AC103724.3, CHRNA6, RNF170, HOOK3, MIR4469, POMK, ENSG00000253186, SPIDR, RB1CC1, ENSG00000288818, ATP6V1H, TCEA1, LYPLA1, MRPL15,
RNU6ATAC32P, TGS1, TMEM68, SDCBP, ENSG00000242970, AC022182.2, LINC00251, RRS1, RRS1-DT, ADHFE1, ENSG00000285791, AC009879.4, VCPIP1, C8orf44-SGK3, SGK3, ARFGEF1, ARFGEF1-DT, MSC-AS1, RDH10, RPL7, ENSG00000253273, ELOC, LY96, LOC105375903, RPS3AP32,
CRISPLD1, PEX2, ENSG00000288756, ZC2HC1A, ENSG00000286675, AC012533.1, LOC105375924, LRRCC1, CA13, ENSG00000258256, CA2, ENSG00000253549, RMDN1, RIPK2, PARAIL, OSGIN2, NBN, OTUD6B, OTUD6B-AS1, PDP1, MIR378D2HG, MIR378D2, INTS8, NDUFAF6, TP53INP1,
CFAP418, CFAP418-AS1, UQCRB, UQCRB-AS1, MTERF3, PTDSS1, LAPTM4B, POP1, RIDA, STK3, VPS13B, VPS13B-DT, COX6C, AC105328.1, POLR2K, RNF19A, MIR4471, PABPC1, ENSG00000202360, RRM2B, ENSG00000246263, UBR5, ENSG00000253669, SLC25A32, DCAF13,
EIF3E, EMC2, TRPS1, EIF3H, UTP23, MED30, TAF2, AP005717.2, ZHX2, AC016405.2, ENSG00000272384, TBC1D31, AC068228.3, FAM91A1, RNF139, RNF139-DT, TRIB1, LINC00861, ENSG00000253438, PCAT2, MYC, CASC11, PVT1, CYRIB, ENSG00000253720,
KCNQ3, TMEM71, AF230666.1, MIR7848, ZFAT, AC083843.2, ENSG00000289405, ENSG00000280326, DENND3-AS1, MINCR, TOP1MT, EXOSC4, AC109322.1, ENSG00000290230, MAF1, TONSL, KIFC2, TMEM276, C8orf82, ZNF34, COMMD5, ZNF16, ZNF252P-AS1, ZNF252P, DOCK8,
AL158832.1, PUM3, ENSG00000289552, RFX3, ENSG00000232104, ENSG00000288963, PLPP6, AK3, AL353151.2, AL135786.2, CD274, PDCD1LG2, RANBP6, UHRF2, RPL23AP57, KDM4C, DMAC1, ENSG00000215237, SNAPC3, PSIP1, CCDC171, ACER2, AL391834.3, MTAP, ENSG00000264545,
CDKN2A, CDKN2B-AS1, AL449423.1, ENSG00000274055, AL157937.1, CAAP1, C9orf72, ACO1, RIGI, AQP3, GALT, ENSG00000258728, DNAJB5, DNAJB5-DT, FANCG, ENSG00000288586, LOC101926948, GLIPR2, MELK, SLC25A51, RNA5SP283, LINC01410, AL512625.3, PTAR1, SMC5,
ENSG00000268364, KLF9, ABHD17B, C9orf85, LINC01504, NMRK1, OSTF1, GCNT1, GNAQ, IDNK, UBQLN1, UBQLN1-AS1, KIF27, QNG1, HNRNPK, RMI1, AGTPBP1, NAA35, GAS1, ENSG00000288903, SPIN1, ENSG00000285907, ENSG00000289123, SPTLC1, BICD2,
ANKRD19P, LOC101929748, ENSG00000288271, FAM120A, FAM120AOS, MIRLET7A1HG, AL807757.2, ENSG00000158169, AL354861.3, SLC35D2, ZNF367, AL133477.2, CDC14B, ZNF782, MIR1302-8, TMOD1, NANS, CORO2A, TGFBR1, SEC61B, ALG2, ENSG00000277465, STX17, ENSG00000255145, MSANTD3,
RNF20, PGAP4, NIPSNAP3A, CT70, TMEM38B, RAD23B, TXN, GNG10, ENSG00000259953, HSDL2, ZFP37, SLC31A2, FKBP15, PRPF4, CDC26, AKNA, AL138895.1, ENSG00000274919, TNFSF8, DELEC1, PSMD5, CUTALP, PHF19, CNTRL, NDUFA8,
MORN5, RBM18, MRRF, ZBTB26, RABGAP1, ENSG00000286718, GOLGA1, RABEPK, AL356309.2, ENSG00000279137, ZNF79, LRSAM1, RPL12, NIBAN2, STXBP1, TTC16, PTRH1, TOR2A, FPGS, EEIG1, SLC25A25, NAIF1, AL360268.1, PTGES2, PTGES2-DT,
TRUB2, COQ4, SLC27A4, CERCAM, GLE1, ZER1, ENDOG, MIGA2, TOR1B, TOR1A, AL158207.2, AL136141.1, GPR107, ENSG00000289226, FUBP3, POMT1, UCK1, RAPGEF1, SETX, TSC1, GFI1B, GTF3C5, LOC105376306, REXO4, ADAMTS13,
BRD3OS, BRD3, RNU6ATAC, CAMSAP1, ENSG00000238058, SEC16A, RABL6, ENSG00000148362, NPDC1, UAP1L1, TUBB4B, NELFB, ARRDC1, ENSG00000283411, MT-TT, MT-TP, TBL1X, LOC105373133, OFD1, TRAPPC2, GEMIN8, RPL35AP37, CA5B, AP1S2, ENSG00000289237,
PRDX4, SAT1, SAT1-DT, LOC127933115, EIF2S3, ENSG00000289472, POLA1, DYNLT3, ENSG00000288856, ATP6AP2, DDX3X, RNU6-202P, MAOA, KDM6A, UXT, UXT-AS1, EBP, ENSG00000286268, RBM3, AC115618.1, WAS, PIM2, OTUD5, ENSG00000288908, TFE3,
PRAF2, WDR45, CCNB3, AL158055.1, AC233976.1, VCF2, SPIN4, STARD8, PJA1, ENSG00000230187, CXCR3, XIST, RLIM, ATRX, PGK1, GPR174, GLA, HNRNPH2, TSC22D3, PGRMC1, SEPTIN6, ENSG00000279601, RPL39, LOC107985694, RNF113A,
NDUFA1, C1GALT1C1, LOC124900503, AIFM1, AL139234.1, PABIR3, MOSPD1, CROCCP1, MMGT1, SLC9A6, LINC00892, MTMR1, PNMA5, IRAK1, MIR718, LAGE3, IKBKG, RPS4Y1, AC006040.1, LINC00278, ENSG00000233070
